Rgp1
Mus musculus, miEAA, NPInter mature

microRNAs (23):
- mmu-miR-874-3p
- mmu-miR-3473a
- mmu-miR-483-3p
- mmu-miR-294-3p
- mmu-miR-185-5p
- mmu-miR-543-3p
- mmu-miR-291a-3p
- mmu-miR-574-3p
- mmu-miR-302a-3p
- mmu-miR-145a-3p
- mmu-miR-340-3p
- mmu-miR-150-3p
- mmu-miR-302b-3p
- mmu-miR-302d-3p
- mmu-miR-881-3p
- mmu-miR-882
- mmu-miR-295-3p
- mmu-miR-509-3p
- mmu-miR-873a-5p
- mmu-miR-370-3p
- mmu-miR-7220-3p
- mmu-miR-6370
- mmu-miR-6901-5p
